Organism: Mus musculus
Source: Gene Ontology annotations
Aspect: cellular component
Evidence codes: IEA electronic annotation; ISO sequence orthology

Genes annotated directly (1):
- Calcr: part of, IEA; ISO

GO term: amylin receptor complex 1
A G protein-coupled receptor complex that serves as a receptor for amylin polypeptide (AMY) and consists of a calcitonin receptor (CTR/CALCR) and a receptor activity-modifying protein (RAMP) 1. Amylin receptor complex 1 (AMY1) also serves as a receptor for the calcitonin related peptide (CGRP) and adrenomedullin (AM/ADM).
Identifier: GO:0150056
Synonyms: AMY1 complex
Parent terms: is a amylin receptor complex
